CCR4-NOT complex
Canis lupus familiaris, Gene Ontology annotations

The Ccr4-Not complex is an eukaryotically conserved deadenylase that can initiate cytoplasmic mRNA decay, and reduce translation by releasing poly(A)-binding protein (Pab1/PABPC1). Ccr4-Not contains seven core subunits, including two poly(A)-specific exonucleases, Ccr4/CNOT6/CNOT6L and Caf1/Pop2/CNOT7/CNOT8.

Identifier: GO:0030014
Parent terms: is a intracellular protein-containing complex
Child terms with annotated genes: CCR4-NOT core complex (5)
Aspect: cellular component
Evidence codes: IBA biological aspect of ancestor; IEA electronic annotation

Genes annotated directly (6):
- CNOT11 (CCR4-NOT transcription complex subunit 11): part of, IEA; IBA
- CNOT12 (CCR4-NOT transcription complex subunit 12): part of, IBA; IEA
- CNOT4 (CCR4-NOT transcription complex subunit 4): colocalizes with, IEA | part of, IEA; IBA
- CNOT6 (CCR4-NOT transcription complex subunit 6): part of, IBA; IEA
- PATL1 (PAT1 homolog 1, processing body mRNA decay factor): colocalizes with, IEA
- ZFP36 (ZFP36 ring finger protein): colocalizes with, IEA

Genes annotated directly: part of, IEA (8):
- CNOT1 (CCR4-NOT transcription complex subunit 1)
- CPEB3 (cytoplasmic polyadenylation element binding protein 3)
- CNOT3 (CCR4-NOT transcription complex subunit 3)
- CNOT10 (CCR4-NOT transcription complex subunit 10)
- TOB1 (transducer of ERBB2, 1)
- CNOT8 (CCR4-NOT transcription complex subunit 8)
- CNOT9 (CCR4-NOT transcription complex subunit 9)
- CNOT7 (CCR4-NOT transcription complex subunit 7)

Further genes annotated to more specific terms (1):
- CNOT2 (CCR4-NOT transcription complex subunit 2)
